Organism: Rattus norvegicus
Source: Alliance of Genome Resources disease annotations
Evidence codes: IEA electronic annotation; IEP expression pattern

Associated genes (9):
- Atp4b (ATPase H+/K+ transporting subunit beta): implicated via orthology, IEA based on ATP4B (Hsa)
- Mir146a (microRNA 146a): implicated via orthology, IEA based on MIR146A (Hsa)
- Mir155 (microRNA 155): marker, IEP PMID:27293468
- Pth (parathyroid hormone): marker via orthology, IEA based on PTH (Hsa)
- Ptpn11 (protein tyrosine phosphatase, non-receptor type 11): implicated via orthology, IEA based on PTPN11 (Hsa)
- RT1-B (RT1 class II, locus B): implicated via orthology, IEA based on HLA-DQB1 (Hsa)
- RT1-Bb (RT1 class II, locus Bb): implicated via orthology, IEA based on HLA-DQB1 (Hsa)
- RT1-Db1 (RT1 class II, locus Db1): implicated via orthology, IEA based on HLA-DRB1 (Hsa)
- RT1-Db2 (RT1 class II, locus Db2): implicated via orthology, IEA based on HLA-DRB1 (Hsa)

Disease: atrophic gastritis
GASTRITIS with atrophy of the GASTRIC MUCOSA, the GASTRIC PARIETAL CELLS, and the mucosal glands leading to ACHLORHYDRIA. Atrophic gastritis usually progresses from chronic gastritis.
Identifier: DOID:8929
Synonyms: gastric atrophy
Parent terms: is a gastritis
